Organism: Homo sapiens
Source: Gene Ontology annotations
Aspect: biological process
Evidence codes: IDA direct assay; IEA electronic annotation; ISS sequence or structural similarity

Genes annotated directly (4):
- SLC18B1 (solute carrier family 18 member B1): involved in, IDA PMID:25355561
- SLC22A2 (solute carrier family 22 member 2): involved in, ISS
- SLC22A1 (solute carrier family 22 member 1): involved in, ISS; IEA
- SLC22A3 (solute carrier family 22 member 3): involved in, ISS

Further genes annotated to more specific terms (2):
SLC45A4, SLC22A16

GO term: spermidine transport
The directed movement of spermidine, N-(3-aminopropyl)-1,4-diaminobutane, a polyamine formed by the transfer of a propylamine group from decarboxylated S-adenosylmethionine to putrescine, into, out of or within a cell, or between cells, by means of some agent such as a transporter or pore.
Identifier: GO:0015848
Parent terms: is a polyamine transport
Child terms with annotated genes: spermidine transmembrane transport (5)
